# regulation of vesicle-mediated transport

Organism: Rattus norvegicus
Source: Gene Ontology annotations
Aspect: biological process
Further genes annotated only to more specific terms: 463
Evidence codes: IBA biological aspect of ancestor; IEA electronic annotation; IMP mutant phenotype; ISO sequence orthology; ISS sequence or structural similarity

Any process that modulates the rate, frequency, or extent of vesicle-mediated transport, the directed movement of substances, either within a vesicle or in the vesicle membrane, into, out of or within a cell.

Genes annotated directly (11):
- Lrrk2 (leucine-rich repeat kinase 2): involved in, IEA
- Vamp2 (vesicle-associated membrane protein 2): acts upstream of or within, ISO
- Dync1li1 (dynein cytoplasmic 1 light intermediate chain 1): involved in, ISS; ISO
- Wdr44 (WD repeat domain 44): involved in, ISS; IBA; ISO
- Slc30a8 (solute carrier family 30 member 8): involved in, IMP PMID:19479076
- Lyset (lysosomal enzyme trafficking factor): involved in, ISS; IEA; ISO
- Prkaa1 (protein kinase AMP-activated catalytic subunit alpha 1): involved in, IMP PMID:19139597
- Pld1 (phospholipase D1): involved in, IBA
- Rab11a (RAB11a, member RAS oncogene family): involved in, IEA; ISO
- Slc35d3 (solute carrier family 35, member D3): acts upstream of or within, ISO
- Pld2 (phospholipase D2): involved in, IBA

Genes annotated directly: involved in, ISO (4):
- Rab11fip3 (RAB11 family interacting protein 3)
- Nme4 (NME/NM23 nucleoside diphosphate kinase 4)
- Mbtps1 (membrane-bound transcription factor peptidase, site 1)
- Rab25 (RAB25, member RAS oncogene family)

Identifier: GO:0060627
Parent terms: is a regulation of cellular process; is a regulation of transport
Regulates: regulates vesicle-mediated transport
Child terms with annotated genes: regulation of exocytosis (233); regulation of vesicle fusion (48); regulation of Golgi to plasma membrane protein transport (12); regulation of receptor-mediated endocytosis (148); regulation of ER to Golgi vesicle-mediated transport (13); regulation of synaptic vesicle cycle (19); regulation of transcytosis (3); regulation of retrograde transport, endosome to Golgi (6); regulation of retrograde vesicle-mediated transport, Golgi to ER (2); regulation of early endosome to late endosome transport (21); regulation of endocytic recycling (25); regulation of caveolin-mediated endocytosis (6)
